Organism: Mus musculus
Source: Mouse Genome Informatics, Mammalian Phenotype annotations of single-gene genotypes

Genes whose perturbation gives this phenotype (133):
- Cerkl (ceramide kinase-like): Cerkl<em1Gmar>/Cerkl<tm1.1Geno> PMID:32658961
- Bbs2 (Bardet-Biedl syndrome 2): Bbs2<tm1.1Huss>/Bbs2<tm1.1Huss> PMID:32620959
- Nphp4 (nephronophthisis 4 (juvenile) homolog (human)): Nphp4<nmf192>/Nphp4<nmf192> PMID:21078623
- Lrat (lecithin-retinol acyltransferase (phosphatidylcholine-retinol-O-acyltransferase)): Lrat<tm1Kpal>/Lrat<tm1Kpal> PMID:21224384
- Elovl4 (ELOVL fatty acid elongase 4): Elovl4<tm1Rayy>/Elovl4<+> PMID:17003453
- Atp1b2 (ATPase, Na+/K+ transporting, beta 2 polypeptide): Atp1b2<tm1Msch>/Atp1b2<tm1Msch> PMID:7525597; Atp1b2<tm1(Atp1b1)Mtg>/Atp1b2<tm1(Atp1b1)Mtg> PMID:9801359
- Rp1 (retinitis pigmentosa 1 (human)): Rp1<tm1Eap>/Rp1<tm1Eap> PMID:14507858; Rp1<tm2.1Eap>/Rp1<tm2.1Eap> PMID:22927954; Rp1<m1Jdun>/Rp1<m1Jdun> PMID:25088982
- Slc4a5 (solute carrier family 4, sodium bicarbonate cotransporter, member 5): Slc4a5<tvrm77>/Slc4a5<tvrm77> PMID:35216333
- Lgr4 (leucine-rich repeat-containing G protein-coupled receptor 4): Lgr4<Gt(LST020)Byg>/Lgr4<Gt(LST020)Byg> PMID:18424556
- Chm (CHM Rab escort protein): Chm<tm1.3Seab>/Chm<+> PMID:16410831
- Mab21l1 (mab-21-like 1): Mab21l1<tm1Nao>/Mab21l1<tm1Nao> PMID:12642482
- Pcare (photoreceptor cilium actin regulator): Pcare<tm1Kpal>/Pcare<tm1Kpal> PMID:25616964
- Fscn2 (fascin actin-bundling protein 2): Fscn2<tm1Sykk>/Fscn2<tm1Sykk> PMID:16043865; Fscn2<tm1Sykk>/Fscn2<+> PMID:16043865; Fscn2<tm2Sykk>/Fscn2<tm2Sykk> PMID:16043865; 2 more
- Rs1 (retinoschisis (X-linked, juvenile) 1 (human)): Rs1<em1Fegu>/Y PMID:29379415; Rs1<tm1.1Rom>/Y PMID:31174210; Rs1<tm2.1Rom>/Y PMID:31174210; 1 more
- Cx3cr1 (C-X3-C motif chemokine receptor 1): Cx3cr1<tm1Zm>/Cx3cr1<tm1Zm> PMID:17909628
- Kcnb1 (potassium voltage gated channel, Shab-related subfamily, member 1): Kcnb1<tm1Dgen>/Kcnb1<tm1Dgen> PMID:30820446
- E2f1 (E2F transcription factor 1): E2f1<tm1Meg>/E2f1<tm1Meg> PMID:17608565
- Rom1 (rod outer segment membrane protein 1): Rom1<tm1Mci>/Rom1<tm1Mci> PMID:10802659; Rom1<Rgsc1156>/Rom1<+> PMID:20300562; Rom1<Rgsc1156>/Rom1<Rgsc1156> PMID:20300562
- Rras2 (RAS oncogene related 2): Rras2<Gt(OST47398)Lex>/Rras2<Gt(OST47398)Lex>
- Rp1l1 (retinitis pigmentosa 1 homolog like 1): Rp1l1<tm1Jnz>/Rp1l1<tm1Jnz> PMID:19657028
- Ctnna1 (catenin alpha 1): Ctnna1<Tvrm5>/Ctnna1<Tvrm5> PMID:26691986
- Irf3 (interferon regulatory factor 3): Irf3<tm1Ttg>/Irf3<tm1Ttg> PMID:31281243
- Cln8 (CLN8 transmembrane ER and ERGIC protein): Cln8<mnd>/Cln8<mnd> PMID:8282051
- Rbp4 (retinol binding protein 4, plasma): Rbp4<tm2Zhel>/Rbp4<tm2Zhel> PMID:26974396
- Whrn (whirlin): Whrn<tm1Tili>/Whrn<tm1Tili> PMID:20502675
- Opa3 (optic atrophy 3): Opa3<m1Votr>/Opa3<m1Votr> PMID:18222992
- Nxnl1 (nucleoredoxin-like 1): Nxnl1<tm1.2Tlev>/Nxnl1<tm1.2Tlev> PMID:20139892
- Cd36 (CD36 molecule): Cd36<tm1Mfe>/Cd36<tm1Mfe> PMID:18288886
- Mirc40: Mirc40<tm1Jzb>/Mirc40<tm1Jzb> PMID:28559309
- Impdh1 (inosine monophosphate dehydrogenase 1): Impdh1<m1Btlr>/Impdh1<m1Btlr>
- Sdccag8 (serologically defined colon cancer antigen 8): Sdccag8<em1Lji>/Sdccag8<em1Lji> PMID:35503560; Sdccag8<em2Lji>/Sdccag8<em2Lji> PMID:35503560
- Atp8a2 (ATPase, aminophospholipid transporter-like, class I, type 8A, member 2): Atp8a2<tm1Rsmy>/Atp8a2<tm1Rsmy> PMID:24413176
- Rpgrip1 (retinitis pigmentosa GTPase regulator interacting protein 1): Rpgrip1<nmf247>/Rpgrip1<nmf247> PMID:19679561
- Pcdh15 (protocadherin 15): Pcdh15<em1Zma>/Pcdh15<em1Zma> PMID:34751129
- Pou4f2 (POU domain, class 4, transcription factor 2): Pou4f2<tm1Nat>/Pou4f2<tm1Nat> PMID:8632990
- Cyp4v3 (cytochrome P450, family 4, subfamily v, polypeptide 3): Cyp4v3<em1Xsu>/Cyp4v3<em1Xsu> PMID:35230417
- Clcn2 (chloride channel, voltage-sensitive 2): Clcn2<nmf240>/Clcn2<nmf240> PMID:20071672
- Asrgl1 (asparaginase like 1): Asrgl1<em1Xjz>/Asrgl1<em1Xjz> PMID:35118070
- Nphp1 (nephronophthisis 1 (juvenile) homolog (human)): Nphp1<tm1Jgg>/Nphp1<tm1Jgg> PMID:20081859
- Tulp1 (TUB like protein 1): Tulp1<tm1Pjn>/Tulp1<tm1Pjn> PMID:10607826
- Dnajc5 (DnaJ heat shock protein family (Hsp40) member C5): Dnajc5<tm1Sud>/Dnajc5<tm1Sud> PMID:16269331
- Cfap418 (cilia and flagella associated protein 418): Cfap418<em3Jyang>/Cfap418<em3Jyang> PMID:29440555
- Msi1 (musashi RNA-binding protein 1): Msi1<tm1Okn>/Msi1<tm1Okn> PMID:18662689
- Guca1a (guanylate cyclase activator 1a (retina)): Guca1a<tm1.1Hunt>/Guca1a<+> PMID:21464903; Guca1a<tm1.1Hunt>/Guca1a<tm1.1Hunt> PMID:21464903
- Ccdc66 (coiled-coil domain containing 66): Ccdc66<Gt(E021F10)Wrst>/Ccdc66<Gt(E021F10)Wrst> PMID:21680557
- Sirt6 (sirtuin 6): Sirt6<tm1Fwa>/Sirt6<tm1Fwa> PMID:28448551
- Mirc35hg (microRNA cluster 35, host gene): Mirc35hg<Gt(D016D06)Wrst>/Mirc35hg<Gt(D016D06)Wrst> PMID:23341629
- Saxo6 (stabilizer of axonemal microtubules 6): Mdm1<m1J>/Mdm1<m1J> PMID:18805803
- Spata7 (spermatogenesis associated 7): Spata7<tm1Mrd>/Spata7<tm1Mrd> PMID:25398945
- Ercc1 (excision repair cross-complementing rodent repair deficiency, complementation group 1): Ercc1<tm1Jhjh>/Ercc1<tm2Jhjh> PMID:22257940
- Cep250 (centrosomal protein 250): Cep250<tm1Jzb>/Cep250<tm1Jzb> PMID:30998843
- Unc119 (unc-119 lipid binding chaperone): Unc119<tm1Gina>/Unc119<+> PMID:17174953; Unc119<tm1Gina>/Unc119<tm1Gina> PMID:17174953
- Stk38 (serine/threonine kinase 38): Stk38<em1Flca>/Stk38<em1Flca> PMID:30135513; Stk38<em2Flca>/Stk38<em2Flca> PMID:30135513
- Rpgr (retinitis pigmentosa GTPase regulator): Rpgr<tm1Tili>/Rpgr<tm1Tili> PMID:10725384; Rpgr<Rd9>/Y PMID:22563472; Rpgr<tm1Wbrg>/Rpgr<tm1Wbrg> PMID:20007830; 2 more
- Mfrp (membrane frizzled-related protein): Mfrp<rdx>/Mfrp<rdx> PMID:21810984
- Crx (cone-rod homeobox): Crx<tm1Clc>/Crx<tm1Clc> PMID:10581037; Crx<tm1Clc>/Crx<+> PMID:10581037; Crx<rd23>/Crx<rd23>
- Reep6 (receptor accessory protein 6): Reep6<em2Ruch>/Reep6<em2Ruch> PMID:28475715
- Pde6d (phosphodiesterase 6D, cGMP-specific, rod, delta): Pde6d<tm1.1Wbae>/Pde6d<tm1.1Wbae> PMID:17496142
- Oat (ornithine aminotransferase): Oat<tm1Dva>/Oat<tm1Dva> PMID:10655512
- Pde6a (phosphodiesterase 6A, cGMP-specific, rod, alpha): Pde6a<nmf282>/Pde6a<nmf282> PMID:18849587; Pde6a<nmf363>/Pde6a<nmf363> PMID:18849587; Pde6a<nmf282>/Pde6a<nmf363> PMID:18849587; 1 more
- Atoh7 (atonal bHLH transcription factor 7): Atoh7<tm1Gla>/Atoh7<tm1Gla> PMID:15980246
- Cep290 (centrosomal protein 290): Cep290<rd16>/Cep290<rd16> PMID:16632484; Cep290<rd16>/Cep290<rd16> PMID:21245082; Cep290<Gt(CC0582)Wtsi>/Cep290<Gt(CC0582)Wtsi> PMID:24946806
- Cabp4 (calcium binding protein 4): Cabp4<tm1Kpal>/Cabp4<tm1Kpal> PMID:15452577
- Aipl1 (aryl hydrocarbon receptor-interacting protein-like 1): Aipl1<tm1Mad>/Aipl1<tm1Mad> PMID:15582159
- Slc4a7 (solute carrier family 4, sodium bicarbonate cotransporter, member 7): Slc4a7<tm1Krtz>/Slc4a7<tm1Krtz> PMID:12808454
- Sema4a (sema domain, immunoglobulin domain (Ig), transmembrane domain (TM) and short cytoplasmic domain, (semaphorin) 4A): Sema4a<Gt(OST393408)Lex>/Sema4a<Gt(OST393408)Lex> PMID:15277503
- Mertk (MER proto-oncogene tyrosine kinase): Mertk<tm1Gkm>/Mertk<tm1Gkm> PMID:12556419; Mertk<nmf12>/Mertk<nmf12> PMID:21436282; Mertk<nmf12>/Mertk<tm1Gkm> PMID:21436282
- Large1 (LARGE xylosyl- and glucuronyltransferase 1): Large1<myd>/Large1<myd> PMID:16111892
- Impg2 (interphotoreceptor matrix proteoglycan 2): Impg2<em1Xjz>/Impg2<em1Xjz> PMID:32242237; Impg2<em2Xjz>/Impg2<em2Xjz> PMID:32242237
- Hsp90aa1 (heat shock protein 90, alpha (cytosolic), class A member 1): Hsp90aa1<Tg(Tyr)2396BOve>/Hsp90aa1<Tg(Tyr)2396BOve> PMID:31408169
- C1qtnf5 (C1q and tumor necrosis factor related protein 5): C1qtnf5<tm1.1Itl>/C1qtnf5<+> PMID:21349921
- Fos (Fos proto-oncogene, AP-1 transcription factor subunit): Fos<tm1Pa>/Fos<tm1Pa> PMID:10711713
- Agtpbp1 (ATP/GTP binding protein 1): Agtpbp1<pcd-5J>/Agtpbp1<pcd-5J> PMID:16465590; Agtpbp1<pcd>/Agtpbp1<pcd> PMID:21824473
- Naglu (alpha-N-acetylglucosaminidase (Sanfilippo disease IIIB)): Naglu<tm1Efn>/Naglu<tm1Efn> PMID:17712420
- Kcnv2 (potassium channel, subfamily V, member 2): Kcnv2<tm1.2(KOMP)Wtsi>/Kcnv2<tm1.2(KOMP)Wtsi> PMID:30820446
- Apoe (apolipoprotein E): Apoe<tm1Unc>/Apoe<tm1Unc> PMID:11431458; Apoe<tm3(APOE*4)Mae>/Apoe<tm3(APOE*4)Mae> PMID:16079201
- Cep78 (centrosomal protein 78): Cep78<em1Xjg>/Cep78<em1Xjg> PMID:36756949
- Syne2 (spectrin repeat containing, nuclear envelope 2): Syne2<cpfl8>/Syne2<cpfl8> PMID:26066746; Syne2<cpfl8-2J>/Syne2<cpfl8-2J>; Syne2<cpfl8-3J>/Syne2<cpfl8-3J>
- rd13: rd13/rd13 PMID:15170223
- Rbp3 (retinol binding protein 3, interstitial): Rbp3<tm1Gil>/Rbp3<tm1Gil> PMID:9614228
- Rdh13 (retinol dehydrogenase 13 (all-trans and 9-cis)): Rdh13<tm1Xuxn>/Rdh13<tm1Xuxn> PMID:22605914
- Uchl3 (ubiquitin carboxyl-terminal esterase L3 (ubiquitin thiolesterase)): Uchl3<tm1Tilg>/Uchl3<tm1Tilg> PMID:16816367
- Map3k1 (mitogen-activated protein kinase kinase kinase 1): Map3k1<tm1Yxia>/Map3k1<tm1Yxia> PMID:21862560
- Rpe65 (retinal pigment epithelium 65): Rpe65<tm1Tmr>/Rpe65<tm1Tmr> PMID:9843205; Rpe65<rd12>/Rpe65<rd12>; Rpe65<450L>/Rpe65<450L> PMID:19494204
- Rp2 (retinitis pigmentosa 2 homolog): Rp2<tm1.2Asw>/Rp2<tm1.2Asw> PMID:23745007; Rp2<tm1.2Asw>/Y PMID:23745007
- Slc7a14 (solute carrier family 7 (cationic amino acid transporter, y+ system), member 14): Slc7a14<em1Jqu>/Slc7a14<em1Jqu> PMID:24670872
- Fam161a (family with sequence similarity 161, member A): Fam161a<Gt(462E7)Cmhd>/Fam161a<Gt(462E7)Cmhd> PMID:24833722
- Ptpn6 (protein tyrosine phosphatase, non-receptor type 6): Ptpn6<me-v>/Ptpn6<me-v> PMID:16505059
- Cngb1 (cyclic nucleotide gated channel beta 1): Cngb1<m1Btlr>/Cngb1<m1Btlr>
- Pfdn5 (prefoldin 5): Pfdn5<nmf5a>/Pfdn5<nmf5a> PMID:20956523
- Ahi1 (Abelson helper integration site 1): Ahi1<tm1Jgg>/Ahi1<tm1Jgg> PMID:20081859
- Pomgnt1 (protein O-linked mannose beta 1,2-N-acetylglucosaminyltransferase): Pomgnt1<Gt(OST179231)Lex>/Pomgnt1<Gt(OST179231)Lex> PMID:16458488
- Otx2 (orthodenticle homeobox 2): Otx2<tm12.1Asim>/Otx2<tm12.1Asim> PMID:24234651; Otx2<tm12.1Asim>/Otx2<+> PMID:24234651
- Chsy1 (chondroitin sulfate synthase 1): Chsy1<skt>/Chsy1<tm1Lex> PMID:31754016
- Tlcd3b (TLC domain containing 3B): Tlcd3b<em1(IMPC)Bay>/Tlcd3b<em1(IMPC)Bay> PMID:33077892
- Slc24a1 (solute carrier family 24 (sodium/potassium/calcium exchanger), member 1): Slc24a1<tm1Xen>/Slc24a1<tm1Xen> PMID:26246500
- Pde6b (phosphodiesterase 6B, cGMP, rod receptor, beta polypeptide): Pde6b<atrd1>/Pde6b<atrd1> PMID:16123450; Pde6b<atrd2>/Pde6b<atrd2> PMID:16123450; Pde6b<atrd2>/Pde6b<rd1> PMID:16123450; 4 more
- Tubgcp4 (tubulin, gamma complex component 4): Tubgcp4<tm1Rzh>/Tubgcp4<+> PMID:31209365
- Clcn7 (chloride channel, voltage-sensitive 7): Clcn7<tm1.1Lex>/Clcn7<tm1.1Lex> PMID:20448277
- hug (hugger): hug/hug PMID:9166582
- Krd (kidney and retinal defects): Krd/Krd<+> PMID:7835879
- Vldlr (very low density lipoprotein receptor): Vldlr<tm1Her>/Vldlr<tm1Her> PMID:17562991; Vldlr<m2Btlr>/Vldlr<m2Btlr>
- Sod1 (superoxide dismutase 1, soluble): Sod1<tm1Leb>/Sod1<tm1Leb> PMID:18372426
- Crb1 (crumbs family member 1, photoreceptor morphogenesis associated): Crb1<rd8>/Crb1<rd8> PMID:12915475; Crb1<tm1Wij>/Crb1<tm2Wij> PMID:17234588
- Epg5 (ectopic P-granules 5 autophagy tethering factor): Epg5<tm1Ygz>/Epg5<tm1Ygz> PMID:27715390
- C3ar1 (complement component 3a receptor 1): C3ar1<tm1Cge>/C3ar1<tm1Cge> PMID:23074214
- Ttll5 (tubulin tyrosine ligase-like family, member 5): Ttll5<tm1.1N>/Ttll5<tm1.1N> PMID:27162334
- Nmnat1 (nicotinamide nucleotide adenylyltransferase 1): Nmnat1<imh>/Nmnat1<imh> PMID:27207593
- Arsg (arylsulfatase G): Arsg<tm1Tdi>/Arsg<tm1Tdi> PMID:26975023
- Prom1 (prominin 1): Prom1<tm1.1(DTA)Toko>/Prom1<tm1.1(DTA)Toko> PMID:25414197
- Lrp5 (low density lipoprotein receptor-related protein 5): Lrp5<tm1Dgen>/Lrp5<tm1Dgen>
- Agpat3 (1-acylglycerol-3-phosphate O-acyltransferase 3): Agpat3<tm1a(EUCOMM)Wtsi>/Agpat3<tm1a(EUCOMM)Wtsi> PMID:28578316
- Tub (TUB bipartite transcription factor): Tub<tm1Rok>/Tub<tm1Rok> PMID:10629044
- Nr2e1 (nuclear receptor subfamily 2, group E, member 1): Nr2e1<frc>/Nr2e1<frc> PMID:22290436
- Lpcat1 (lysophosphatidylcholine acyltransferase 1): Lpcat1<rd11>/Lpcat1<rd11> PMID:24557352
- Hkdc1 (hexokinase domain containing 1): Hkdc1<em1Xjz>/Hkdc1<em1Xjz> PMID:30085091; Hkdc1<em2Xjz>/Hkdc1<em2Xjz> PMID:30085091; Hkdc1<em1Xjz>/Hkdc1<em2Xjz> PMID:30085091
- Bsg (basigin): Bsg<tm1Tmu>/Bsg<tm1Tmu> PMID:10967074
- Abca4 (ATP-binding cassette, sub-family A member 4): Abca4<tm1Ght>/Abca4<tm1Ght> PMID:18515570
- Mef2d (myocyte enhancer factor 2D): Mef2d<tm1.2Tfur>/Mef2d<tm1.2Tfur> PMID:25757744
- Prcd (photoreceptor disc component): Prcd<tm1Vya>/Prcd<tm1Vya> PMID:31189593
- Prph2 (peripherin 2): Prph2<Rd2>/Prph2<Rd2> PMID:6483282; Prph2<Rd2>/Prph2<+> PMID:3830736; Prph2<Rd2>/Prph2<Rd2> PMID:3417421; 7 more
- Tmem135 (transmembrane protein 135): Tmem135<fun025>/Tmem135<fun025> PMID:27863209
- Gnat1 (G protein subunit alpha transducin 1): Gnat1<tm1Clma>/Gnat1<tm1Clma> PMID:11095744
- Rho (rhodopsin): Rho<tm1Jlem>/Rho<+> PMID:9892703; Rho<tm2Jlem>/Rho<tm2Jlem> PMID:15851469; Rho<tm1Phm>/Rho<+> PMID:9020854; 9 more
- Ubb (ubiquitin B): Ubb<tm1Rrk>/Ubb<tm1Rrk> PMID:30935687
- Cacna1f (calcium channel, voltage-dependent, alpha 1F subunit): Cacna1f<tm1.1Sdie>/Y PMID:24466230; Cacna1f<tm1.1Sdie>/Cacna1f<tm1.1Sdie> PMID:24466230; Cacna1f<tm1.2Sdie>/Cacna1f<tm1.2Sdie> PMID:24466230; 1 more
- Tspan12 (tetraspanin 12): Tspan12<tm1Wye>/Tspan12<tm1Wye> PMID:19837033
- Bbs12 (Bardet-Biedl syndrome 12): Bbs12<tm1.1Vmar>/Bbs12<tm1.1Vmar> PMID:22958920
- Fkrp (fukutin related protein): Fkrp<tm1Itl>/Fkrp<tm1Itl> PMID:20675713; Fkrp<tvrm53>/Fkrp<tvrm53> PMID:28859131
- Rd3 (retinal degeneration 3): Rd3<rd3>/Rd3<rd3> PMID:8486383
- Ncam1 (neural cell adhesion molecule 1): Ncam1<tm1Cgn>/Ncam1<tm1Cgn> PMID:27103522
- Tmem218 (transmembrane protein 218): Tmem218<Gt(OST40451)Lex>/Tmem218<Gt(OST40451)Lex> PMID:25161209
- Ppt1 (palmitoyl-protein thioesterase 1): Ppt1<tm1Hof>/Ppt1<tm1Hof> PMID:31578378

Phenotype: thin retina outer nuclear layer
reduced thickness of the retinal layer that contains the nuclei and cell bodies of rods and cones
Identifier: MP:0008515
Synonyms: decreased retina ONL thickness; decreased retina outer nuclear layer thickness; decreased retinal ONL thickness; decreased retinal outer nuclear layer thickness; reduced retina ONL thickness; reduced retina outer nuclear layer thickness
Parent terms: is a abnormal retina outer nuclear layer thickness
